Organism: Xenopus laevis
Source: Gene Ontology annotations
Aspect: biological process
Evidence codes: IEA electronic annotation; ISS sequence or structural similarity

Genes annotated directly (5):
- prpf19.L (pre-mRNA processing factor 19 L homeolog): acts upstream of or within, IEA
- rnf8.L (ring finger protein 8, E3 ubiquitin protein ligase L homeolog): acts upstream of or within, ISS; IEA
- rnf8.S (ring finger protein 8, E3 ubiquitin protein ligase S homeolog): acts upstream of or within, ISS; IEA
- skp2.L (S-phase kinase-associated protein 2, E3 ubiquitin protein ligase L homeolog): acts upstream of or within, IEA
- traf2.L (TNF receptor associated factor 2 L homeolog): acts upstream of or within, IEA

Genes annotated directly: acts upstream of or within, ISS (8):
traf6.S, traf6.L, rnf168.L, cblb.L, kcmf1.L, rnf152.L, cblb.S, rnf152.S

GO term: protein K63-linked ubiquitination
A protein ubiquitination process in which a polymer of ubiquitin, formed by linkages between lysine residues at position 63 of the ubiquitin monomers, is added to a protein. K63-linked ubiquitination does not target the substrate protein for degradation, but is involved in several pathways, notably as a signal to promote error-free DNA postreplication repair.
Identifier: GO:0070534
Synonyms: protein K63-linked polyubiquitination
Parent terms: is a protein polyubiquitination
